Organism: Homo sapiens
Source: Enrichr library Azimuth 2023
Set type: marker genes of a cell type
Resource: https://azimuth.hubmapconsortium.org/

Genes (9):
C1S CCL21 CXCL12 CXCL13 FDCSP PRRX1 PTGDS SLC22A3 TNFSF11

Set: Fetal Development-L1-CCL19 CCL21 Positive Cells
